# embryonic abdominal segment 2

Organism: Drosophila melanogaster
Source: FlyBase phenotype annotations (phenotypic class, or the anatomical structure affected)

Any abdominal segment 2 of the embryo.

Genes whose perturbation gives this phenotype (27):
- Pcl (Polycomblike): Pcl<unspecified>
- tor (torso): tor<11D> (heat sensitive) PMID:8384582
- osk (oskar): osk<unspecified>
- vls (valois): vls<unspecified> (maternal effect)
- put (punt): put<88> (heat sensitive) PMID:9504926; put<10460> (heat sensitive) PMID:9504926; put<51> (heat sensitive) PMID:9504926; 1 more
- tud (tudor): tud<unspecified> (maternal effect)
- pum (pumilio): pum<unspecified>
- vas (vasa): vas<unspecified>
- swa (swallow): swa<unspecified>
- Kr (Kruppel): Kr<9>; Kr<9> PMID:3917552; Kr<22> PMID:3917552; 11 more
- Pc (Polycomb): Pc<unspecified>
- psq (pipsqueak): psq<P1>; psq<P1> (maternal effect) PMID:8306882; psq<P4> (maternal effect) PMID:8306882; 2 more
- alb (alberich): alb<404>
- nanos (nanos): nanos<unspecified>; nanos<L7>
- stau (staufen): stau<unspecified>
- abd-A (abdominal A): abd-A<M1> PMID:1353440
- esc (extra sexcombs): esc<unspecified> PMID:6631324
- kni (knirps): kni<IIIE48>
- exd (extradenticle): exd<2> (ventral) PMID:1976570; exd<1> PMID:21276241
- en (engrailed): en<unspecified>
- kis (kismet): kis<1> (germline clone) PMID:10021337
- Acsl (Acyl-CoA synthetase long-chain): Acsl<8> (maternal effect) PMID:21385576; Acsl<1> (maternal effect) PMID:21385576; Acsl<1> PMID:21385576
- Stat92E (Signal-transducer and activator of transcription protein at 92E): Stat92E<6349> (germline clone) PMID:16277982
- pdm2 (POU domain protein 2): pdm2<Δmiti.hs> (heat sensitive) PMID:8050358; pdm2<Δmiti.Hsp83> PMID:8050358
- rl (rolled): rl<Sem> (maternal effect) PMID:8124723
- upd3 (unpaired 3): upd3<UE69> PMID:16277982
- bcd (bicoid): bcd<unspecified>; bcd<6> PMID:10741965

Further genes annotated to more specific terms (2):
- Pten (Phosphatase and tensin homolog)
- hh (hedgehog)

Identifier: FBbt:00000174
Parent terms: is a abdominal segment 2; is a embryonic anterior abdominal segment
Child terms with annotated genes: abdominal tracheal primordium 2 (2)
